Organism: Xenopus tropicalis
Source: Gene Ontology annotations
Aspect: biological process
Evidence codes: IBA biological aspect of ancestor

Genes annotated directly (1):
- espl1 (extra spindle pole bodies like 1, separase): involved in, IBA

Further genes annotated to more specific terms (1):
m1ap

GO term: meiotic chromosome separation
The process in which chromosomes are physically detached from each other during meiosis.
Identifier: GO:0051307
Synonyms: chromosome separation during meiosis; meiotic chromosome resolution
Parent terms: is a chromosome separation; is a meiotic cell cycle process; part of meiotic chromosome segregation
Child terms with annotated genes: male meiosis chromosome separation (1)
